Organism: Homo sapiens
Source: Harmonizome dataset HPO Gene-Disease Associations
Set type: phenotype
Association: gene-phenotype associations by mapping disease genes to disease phenotypes
Measurement: association by data aggregation

Genes (527):
CDT1, TUBB3, KMT2D, BDNF, ELN, LIMK1, NDE1, PSAT1, UBE3B, SMARCE1, AP4S1, IKBKG, CTNNB1, RAB18, EMG1, QDPR, GATA6, KDM6A, SEMA3E, GTF2H5, ELAC2, EPHX1, RNU4ATAC, ANK1, CHRNA7,
SMARCA2, MRPS22, NSD2, TRPS1, GJB3, COX7B, SKI, TSEN54, POMT1, STIL, BMP15, TMCO1, CDK5RAP2, TBX1, SNAP29, CLIP2, EXOSC3, CEP57, PNPO, TUBGCP6, PSMC3IP, PTF1A, KCNT1, DYM, PEX19,
ATRX, RAD51C, WDPCP, AP4E1, HBA1, LETM1, MPC1, ZEB2, SLC16A2, YARS2, PEX5, PGAP3, HMGB3, LINS1, PEX11B, CHRNA1, FH, DYRK1A, ARID1B, WDR62, DLL3, RNASEH2A, GNPAT, CLPP, PAX3,
FKRP, FREM2, PAK3, STAMBP, DPAGT1, KAT6B, RPGRIP1, RBM28, SNX3, GLYCTK, FSHR, AAAS, ZNF592, FANCF, CEP135, MT-CO2, RELN, ERCC4, FKTN, VARS2, DOCK6, FREM1, AP4B1, MBD5, FANCL,
NR5A1, SLC2A1, LIAS, EIF2B4, HES7, MTHFR, FARS2, GMPPA, RPS19, MCM4, C2CD3, ARHGAP31, TCTN2, DPM1, PAH, HSPD1, MT-ND4, MCPH1, FANCG, AUH, ALG1, RAI1, CHRNG, NSDHL, POMK,
BCR, IER3IP1, SMARCA4, BUB3, PUF60, TMEM165, PYCR1, UFD1, SF3B4, AGA, FBXL4, HCFC1, FANCC, TINF2, CHN1, EIF2B1, PMM2, BRCA2, ADSL, LIG4, PGAP2, MEIS2, MT-TF, TUBB4A, COG1,
ACTG2, EIF2B2, PEX10, PNKP, PHF6, GFM1, SLX4, SIM1, TUBB2B, DPM2, TRAPPC9, PHGDH, ALG3, CDC6, TBX2, TBC1D20, ASPM, ESCO2, DKC1, MED17, CPAP, HBA2, TUFM, ERCC3, CC2D2A,
SYNGAP1, SLC9A6, SHANK3, POMGNT2, ERCC6L2, ACO2, SLC35C1, MCOLN1, SC5D, RBPJ, RNASEH2C, CTCF, TRAPPC11, MIR17HG, SMC3, RFC2, ATRIP, HCCS, B9D1, FIG4, TBX6, SALL1, ATP7A, ST3GAL5, ZIC2,
TMEM67, TSEN34, ASPNAT, COMT, RNASEH2B, AGTR1, FGFR3, TCF4, RAPSN, ZBTB16, ACADSB, VRK1, B3GLCT, SLC20A2, CREBBP, ALG13, AGGF1, ARSL, AP4M1, ERCC6, CHL1, KIFBP, B3GNT1, MTFMT, TFAP2A,
LARGE1, ARID1A, MBTPS2, PAX6, MOCS2, ATP6V0A2, IGF1, COL4A1, CRPPA, MOCS1, SEMA5A, SIL1, TMEM231, NIN, SPR, SMARCB1, NAA10, AIMP1, MT-ND5, VTI1A, ZBTB18, GAD1, KCTD7, ARFGEF2, GTF2I,
CD96, BLM, LEMD3, POLG, XPA, BAZ1B, FANCI, DNA2, PALB2, AMPD2, B9D2, FANCM, GBA1, WWOX, TUBB, FAM20C, TRMT10A, COX15, ORC1, EIF2B5, VPS13B, RARS2, PCNT, ATR, CASK,
DDX11, RIPK4, PAFAH1B1, RAB3GAP1, HHAT, FOXG1, CEP152, DPP6, REN, IGF1R, NSUN2, CYB5R3, MT-ND1, SUCLA2, THOC6, FBN1, PDHA1, DHFR, SATB2, SLC35A3, RBBP8, EPG5, ADAT3, PEX16, SCN1A,
CHUK, VPS53, UPB1, ATP10A, BUB1B, HDAC8, PTDSS1, MVK, NEXMIF, PQBP1, LRP5, PDGFB, DNM1L, PCNA, TTI2, CPT2, EHMT1, ELOVL4, DYNC1H1, GMPPB, DOLK, OCLN, LFNG, SMC1A, TMEM70,
SLC25A1, KANSL1, BUB1, SOX2, ACTG1, CLP1, DGUOK, RPGRIP1L, NIPBL, MKS1, RNASET2, CDKL5, LTC4S, OCA2, KIF11, SLC12A6, PPT1, COQ9, PEX14, BRIP1, CYFIP1, MESP2, PDGFRB, CHRND, SNRPN,
RPS6KA3, NDP, MT-TW, ADAR, ARVCF, RTEL1, TREX1, RAB3GAP2, GLI2, ERCC5, STT3B, UBE3A, IBA57, PORCN, MT-CO3, CTSD, DHCR7, PIGA, ERCC2, NF1, RXYLT1, SLC6A8, MT-TS1, CRKL, ORC4,
CRBN, VIPAS39, JAM3, BMP4, POC1A, PIEZO2, SETBP1, SHH, VPS33B, GRIP1, ASNS, PEX2, NSD1, BCOR, KNL1, RAD21, PUS1, SLC35A2, PIGO, SOX11, ARNT2, CHKB, EP300, BCAP31, DLAT,
GTF2IRD1, DHCR24, CEP290, ORC6, MT-TQ, CEP63, NELFA, IFT140, FANCD2, DLD, ACE, STT3A, SLC25A22, KCNJ2, MAPK1, PLP1, EFEMP2, TERT, FANCB, ANKRD11, L1CAM, MT-TS2, UBR1, MMACHC, CHD7,
ACTB, MGAT2, GP1BB, COG6, PEX1, PDHX, POMGNT1, EIF2B3, MT-TH, KIF5C, LARP7, EXT1, TBX4, PEX3, TUBA8, AGT, HDAC4, FGFR1, NTNG1, TMEM216, EFNB1, POR, TAF2, ERCC8, SMAD4,
PEX12, EFTUD2, POMT2, DPYD, NBN, RAD50, RAB40AL, EIF2AK3, IFIH1, TBC1D24, KDM5C, RNF168, G6PC3, INSR, TECPR2, TBCE, FANCA, ZNF335, SP110, KIT, FANCE, HSPG2, SLC25A19, SEPSECS, OFD1,
PHC1, MASP1, QARS, SUMF1, TBL2, AP3B1, MT-CO1, HIRA, PTS, PEX6, WT1, MGME1, ARX, TUBA1A, PEX26, CNTN4, SPTAN1, NALCN, FRAS1, RB1, RTTN, MT-ND6, MECP2, MPLKIP, CHMP1A,
MYCN, FTO, PEX7, TCTN3, PEX13, FLII, MT-TL1, SIX3, TAT, ERCC1, SAMHD1, B3GALNT2, GATA4, COG4, ATPAF2, ASXL1, KIF2A, CTNND2, ALDH3A2, TUBG1, NHEJ1, SNAI2, MYH3, CDON, GJB4,
NOP10, GJA1

Set: microcephaly
OMIM mapping confirmed by DO. [SN]. (Human Disease Ontology, DOID_10907)
Link: http://compbio.charite.de/hpoweb/showterm?id=HP:0000252
